ICD10:E722
Homo sapiens, DISEASES (Jensen lab), knowledge channel; confidence from 1 to 5

Genes annotated directly: confidence 5, MedlinePlus (7):
- ASL (argininosuccinate lyase)
- CPS1 (carbamoyl-phosphate synthase 1)
- ASS1 (argininosuccinate synthase 1)
- SLC25A13 (solute carrier family 25 member 13)
- OTC (ornithine transcarbamylase)
- ARG1 (arginase 1)
- NAGS (N-acetylglutamate synthase)
